snRNA export from nucleus
Danio rerio, Gene Ontology annotations

The directed movement of snRNA from the nucleus to the cytoplasm.

Identifier: GO:0006408
Synonyms: snRNA export from cell nucleus; snRNA export out of nucleus; snRNA transport from nucleus to cytoplasm; snRNA-nucleus export
Parent terms: is a RNA export from nucleus; is a snRNA transport
Aspect: biological process
Evidence codes: ISS sequence or structural similarity

Genes annotated directly (1):
- ncbp2 (nuclear cap binding protein subunit 2): involved in, ISS
